Organism: Caenorhabditis elegans
Source: Alliance of Genome Resources disease annotations
Evidence codes: IEA electronic annotation

Associated genes (1):
- eif-2Bgamma (Translation initiation factor eIF2B subunit gamma): implicated via orthology, IEA based on EIF2B3 (Hsa)

Disease: leukoencephalopathy with vanishing white matter 3
A leukoencephalopathy with vanishing white matter that has material basis in homozygous or compound heterozygous mutation in the EIF2B3 gene on chromosome 1p34.
Identifier: DOID:0070372
Synonyms: EIF2B3-RELATED CONDITION; VWM3
Parent terms: is a leukoencephalopathy with vanishing white matter
